TNBC vs HCC Common genes
Homo sapiens, Enrichr library Enrichr Users Contributed Lists 2020

Set type: gene lists contributed by users
Resource: https://maayanlab.cloud/Enrichr

Genes (11):
- HRAS (HRas proto-oncogene, GTPase)
- MAPK1 (mitogen-activated protein kinase 1)
- MAPK3 (mitogen-activated protein kinase 3)
- TNF (tumor necrosis factor)
- SRC (SRC proto-oncogene, non-receptor tyrosine kinase)
- STAT3 (signal transducer and activator of transcription 3)
- FN1 (fibronectin 1)
- MAPK8 (mitogen-activated protein kinase 8)
- VEGFA (vascular endothelial growth factor A)
- ALB (albumin)
- EGFR (epidermal growth factor receptor)
